Gene list: TG(20:2n6/24:0/o-18:0)
Species: Homo sapiens
Database: Harmonizome dataset HMDB Metabolites of Enzymes
Link: http://www.hmdb.ca/metabolites/HMDB53354
Set type: metabolite
Association: protein-metabolite associations by manual literature curation
Measurement: association by literature curation

Genes (34):
- APOA1 (apolipoprotein A1)
- APOA4 (apolipoprotein A4)
- APOA5 (apolipoprotein A5)
- APOB (apolipoprotein B)
- APOC3 (apolipoprotein C3)
- APOE (apolipoprotein E)
- CD36 (CD36 molecule (CD36 blood group))
- CEL (carboxyl ester lipase)
- CES1 (carboxylesterase 1)
- CETP (cholesteryl ester transfer protein)
- CPT1A (carnitine palmitoyltransferase 1A)
- CPT1B (carnitine palmitoyltransferase 1B)
- CPT2 (carnitine palmitoyltransferase 2)
- DGAT1 (diacylglycerol O-acyltransferase 1)
- DGAT2 (diacylglycerol O-acyltransferase 2)
- LIPA (lipase A, lysosomal acid type)
- LIPC (lipase C, hepatic type)
- LIPE (lipase E, hormone sensitive type)
- LIPF (lipase F, gastric type)
- LIPG (lipase G, endothelial type)
- LPL (lipoprotein lipase)
- MGLL (monoglyceride lipase)
- MOGAT1 (monoacylglycerol O-acyltransferase 1)
- MOGAT2 (monoacylglycerol O-acyltransferase 2)
- MOGAT3 (monoacylglycerol O-acyltransferase 3)
- MTTP (microsomal triglyceride transfer protein)
- P4HB (prolyl 4-hydroxylase subunit beta)
- PLB1 (phospholipase B1)
- PNLIP (pancreatic lipase)
- PNLIPRP1 (pancreatic lipase related protein 1)
- PNLIPRP2 (pancreatic lipase related protein 2 (gene/pseudogene))
- PNPLA3 (patatin like domain 3, 1-acylglycerol-3-phosphate O-acyltransferase)
- PNPLA4 (patatin like domain 4, phospholipase and triacylglycerol lipase)
- SLC27A1 (solute carrier family 27 member 1)
